Organism: Homo sapiens
Source: Enrichr library Rare Diseases GeneRIF ARCHS4 Predictions
Set type: genes associated with a disease
Resource: https://www.ncbi.nlm.nih.gov/gene/about-generif

Genes (200):
ABCC1, ABCD1, ABL1, ACIN1, ACTN4, AKT1, AKT1S1, ANAPC2, ANKRD52, ANXA11, AP3D1, APH1A, ARAP1, ARFGAP1, ARHGEF11, ARHGEF2, ATXN2L, ATXN7L3, B4GALT5, BAG6, BAX, BCL3, BLTP2, CAPNS1, CAPZB,
CARM1, CCAR2, CD68, CDC42BPB, CEBPB, CENPB, CHMP4B, CHPF2, CIC, CLCN7, CLPTM1, CMTR1, CNOT3, CTDSP1, CTSD, CTSZ, DCAF15, DNM2, DOT1L, DVL3, EHBP1L1, EHD1, EIF4G1, ELF4, ELL,
ERF, FAM120A, FBRS, FCGRT, FLII, FLNA, FURIN, GAA, GAK, GANAB, GATAD2A, GNAI2, GNB2, GPR107, GRAMD1A, GRINA, GRN, HDLBP, HIRA, HNRNPUL1, ICAM1, IER3, IGF2R, INF2, INPPL1,
INTS1, IRAK1, ISY1-RAB43, KDM5C, KHNYN, KHSRP, KIAA2013, KLF16, LAMP1, LASP1, LMNA, LRP10, LRRC59, MAFG, MAN2B1, MAPKAPK2, METRNL, MGAT1, MINK1, MMP14, MOGS, MYH9, MYO9B, NACC1, NAGLU,
NCOR2, NDST1, NECTIN2, NELFB, NFE2L1, NFKB2, NIBAN2, NINJ1, NOP9, NUCB1, OGFR, P4HB, PACSIN2, PBX2, PCNX3, PFKFB3, PHRF1, PICALM, PIM3, PLAUR, PLEKHM2, PLEKHO2, PLXNB2, PNPLA6, PPARD,
PPP1R12C, PPP6R1, PRKCSH, PRRC2A, PSAP, PTBP1, PTPA, PTPN1, PTPN23, RAB1B, RAB35, RAB5C, RAD23B, RAPGEF1, REXO1, RNF19B, RRBP1, SART1, SBF1, SBNO2, SCAF1, SDF4, SEC16A, SEC61A1, SEPTIN9,
SH3BP5L, SIRPA, SLC15A3, SLC16A3, SLC39A7, SLC4A2, SMG5, SPHK1, SPSB1, SRC, STK40, STRN4, SUPT6H, SURF4, SZRD1, TAOK2, TBC1D9B, TFE3, TICAM1, TLN1, TMBIM1, TMEM127, TMEM259, TMEM63B, TNIP1,
TOM1, TPCN1, TPD52L2, TRAF7, TRIM25, TRIP10, TSPAN4, TTYH3, U2AF2, UBE2Z, UNC93B1, UPF1, USF2, USP19, VASP, VPS37C, WDR1, WDR81, XAB2, YKT6, ZC3H12A, ZDHHC5, ZNF710, ZNF865, ZYX

Gene set: Synovial cancer
